Organism: Homo sapiens
Source: miEAA, miRTarBase mature

microRNAs (1):
- hsa-miR-615-3p

microRNA set: MRPL23
